regulation of osteoclast differentiation
Macaca mulatta, Gene Ontology annotations

Any process that modulates the frequency, rate or extent of osteoclast differentiation.

Identifier: GO:0045670
Parent terms: is a regulation of myeloid leukocyte differentiation
Regulates: regulates osteoclast differentiation
Child terms with annotated genes: negative regulation of osteoclast differentiation (13); positive regulation of osteoclast differentiation (20)
Aspect: biological process
Evidence codes: IBA biological aspect of ancestor; IEA electronic annotation

Genes annotated directly (1):
- UBASH3B (ubiquitin associated and SH3 domain containing B): involved in, IBA; IEA

Genes annotated directly: involved in, IEA (4):
TFE3 CEBPB PRXL2A MTOR

Further genes annotated to more specific terms (33):
IL23A GPR137 TMEM178A IL12B TNF STAC2 CCL3 TREM2 CCR1 POU4F1 PPARGC1B TRAF6 FBXW7 CORO1C TMEM64 TNFSF11 CSF1 NOTCH2 LILRB1 TCTA LRRC17 TM4SF19 POU4F2 DLK1 MAFB
TNFRSF11A FBN1 EEIG1 IL17A IFNG TNFAIP6 GPR55 GPR137B
